Organism: Homo sapiens
Source: Enrichr library Rummagene transcription factors
Set type: gene sets mined from supplementary tables of open-access papers
Resource: https://rummagene.com/

Genes (15):
- FAM114A1 (family with sequence similarity 114 member A1)
- TMCO6 (transmembrane and coiled-coil domains 6)
- OTUB2 (OTU deubiquitinase, ubiquitin aldehyde binding 2)
- CDC42EP4 (CDC42 effector protein 4)
- KMT2D (lysine methyltransferase 2D)
- MAX (MYC associated transcriptional regulator X)
- TKFC (triokinase and FMN cyclase)
- FAM107B (family with sequence similarity 107 member B)
- ZNF566 (zinc finger protein 566)
- TRMO (tRNA methyltransferase O)
- ZNF239 (zinc finger protein 239)
- RASL11B (RAS like family 11 member B)
- DGKE (diacylglycerol kinase epsilon)
- HS2ST1 (heparan sulfate 2-O-sulfotransferase 1)
- DCLRE1B (DNA cross-link repair 1B)

Set: PMC7940623-41467 2021 21725 MOESM11 ESM.xlsx-Extended Data Table 9 regulons-MAX Extended MAX
Study: PMC7940623
